# heart valve development

Organism: Danio rerio
Source: Gene Ontology annotations
Aspect: biological process
Evidence codes: IMP mutant phenotype

The progression of a heart valve over time, from its formation to the mature structure. A heart valve is a structure that restricts the flow of blood to different regions of the heart and forms from an endocardial cushion.

Genes annotated directly (4):
- apc (APC regulator of WNT signaling pathway): acts upstream of or within, IMP PMID:19374549 | involved in, IMP PMID:14534590
- foxn4 (forkhead box N4): acts upstream of or within, IMP PMID:27343557
- mfng (MFNG O-fucosylpeptide 3-beta-N-acetylglucosaminyltransferase): acts upstream of or within, IMP PMID:39528804
- sema3fb (sema domain, immunoglobulin domain (Ig), short basic domain, secreted, (semaphorin) 3Fb): acts upstream of or within, IMP PMID:35986301

Further genes annotated to more specific terms (26):
- si:ch73-105b23.6 (si:ch73-105b23.6)
- adamts16 (ADAM metallopeptidase with thrombospondin type 1 motif, 16)
- yap1 (Yes1 associated transcriptional regulator)
- hoxa1a (homeobox A1a)
- trpv4 (transient receptor potential cation channel, subfamily V, member 4)
- tbx5a (T-box transcription factor 5a)
- llgl1 (LLGL scribble cell polarity complex component 1)
- klf2a (KLF transcription factor 2a)
- dchs1b (dachsous cadherin-related 1b)
- krit1 (KRIT1 ankyrin repeat containing)
- pdlim7 (PDZ and LIM domain 7)
- hace1 (HECT domain and ankyrin repeat containing E3 ubiquitin protein ligase 1)
- adap2 (ArfGAP with dual PH domains 2)
- dchs1a (dachsous cadherin-related 1a)
- hoxb1b (homeobox B1b)
- slc2a12 (solute carrier family 2 member 12)
- gata2a (GATA binding protein 2a)
- piezo1 (piezo type mechanosensitive ion channel component 1 (Er blood group))
- cemip2 (cell migration inducing hyaluronidase 2)
- jupa (junction plakoglobin a)
- pkd2 (polycystic kidney disease 2)
- itgb1a (integrin subunit beta 1a)
- piezo2a (piezo-type mechanosensitive ion channel component 2a)
- npnta (nephronectin a)
- prss23 (serine protease 23)
- rad21a (RAD21 cohesin complex component a)

Identifier: GO:0003170
Synonyms: cardiac valve development
Parent terms: is a animal gross anatomical part developmental process; part of heart development
Child terms with annotated genes: atrioventricular valve development (19); ventriculo bulbo valve development (7); heart valve morphogenesis (17); semi-lunar valve development (1)
